Factor: ARNT2 (aryl hydrocarbon receptor nuclear translocator 2)
Species: Homo sapiens
Database: GTRD 20.06
Method: at least one ChIP-seq meta-cluster of the factor in the promoter, -1000 to +100 bp from the transcription start site

Bound genes (733):
ABCB8, ABCC10, ABCC3, ABCF2, AC004895.1, AC005342.1, AC009097.4, AC011445.2, AC020765.2, AC024575.1, AC034102.3, AC048341.2, AC083843.2, AC103724.3, AC116351.2, AC132872.1, AC135178.4, AC137630.3, AC142472.1, ACAD9, ACBD3, ACIN1, ACOX1, ACOX3, ACSS2,
ACTR8, AFF1, AHI1, AHI1-DT, AK3, AL020996.1, AL031665.2, AL118558.3, AL138831.1, AL353708.1, AL354707.1, AL354919.2, AL357054.4, ALKBH6, ALKBH7, ANKHD1, ANKHD1-EIF4EBP3, ANKS1A, AOPEP, AP001412.1, AP1S3, AP3M2, AP4M1, APEX1, APPBP2,
APTR, AREL1, ARFIP1, ARID2, ARIH2, ARPC5, ARV1, ASCC2, ASCC3, ASH2L, ATAD2B, ATF7, ATF7-NPFF, ATF7IP, ATM, ATP10B, ATP5F1C, ATP5MC2, ATP6V1B2, ATP8B1, AUP1, B3GAT3, B9D1, BBC3, BBOF1,
BCAS3, BDNF-AS, BLOC1S3, BRIP1, BX284668.6, C12orf76, C14orf119, C19orf47, C19orf48P, C2CD3, C8G, CAAP1, CACNA2D4, CALR, CAPN10, CARNMT1, CARS2, CASP9, CATSPERG, CC2D1B, CCDC125, CCDC142, CCDC146, CCDC25, CCM2,
CCND2, CCT6B, CCZ1B, CD274, CD44, CD55, CDC7, CDC73, CDCA7L, CDV3, CENPM, CEP131, CEP152, CEP164, CEP350, CEP44, CERT1, CFAP68, CFAP69, CHD8, CHEK1, CIC, CITED2, CKMT2-AS1, CLCN3,
CLCN6, CNBD2, CNTLN, CNTROB, COA6, COA6-AS1, COMMD1, COMMD10, COPS7A, COQ10A, COQ5, COQ6, CORO7, COX20, COX6A1, CPLANE2, CPSF2, CREB3, CREBL2, CSF1, CSNK1D, CTDSP2, CTR9, CTU1, CUL5,
CYP51A1, CYP51A1-AS1, DAB1, DAG1, DBT, DCAF17, DCP1B, DDX1, DDX21, DDX46, DELE1, DEPDC4, DERL2, DESI2, DHDH, DHPS, DNAJA3, DNAJB1, DNAJC16, DNAJC21, DNAL1, DPCD, DPY19L4, DSE, DTWD1,
DTWD2, DUSP10, DUSP19, DXO, DYNLL1, DYRK2, EAF2, EDC3, EDEM2, EFCAB14, EHBP1, EHD4, EHF, EIF2A, EIF3K, EIF4A1, EIF6, ELL, EMC10, EMC6, EMG1, EMG1-1, ENC1, ENKUR, ENPP3,
ENSG00000111780, ENSG00000139323, ENSG00000140650, ENSG00000180071, ENSG00000186854, ENSG00000204860, ENSG00000214439, ENSG00000219993, ENSG00000223797, ENSG00000224647, ENSG00000229666, ENSG00000230658, ENSG00000231154, ENSG00000232354, ENSG00000235214, ENSG00000237021, ENSG00000240875, ENSG00000244573, ENSG00000245750, ENSG00000245958, ENSG00000248101, ENSG00000250299, ENSG00000250770, ENSG00000251131, ENSG00000254860,
ENSG00000255992, ENSG00000256646, ENSG00000256950, ENSG00000256966, ENSG00000258325, ENSG00000258529, ENSG00000258658, ENSG00000259316, ENSG00000259349, ENSG00000259984, ENSG00000260000, ENSG00000260729, ENSG00000261002, ENSG00000261717, ENSG00000263917, ENSG00000264772, ENSG00000268858, ENSG00000271538, ENSG00000271918, ENSG00000272677, ENSG00000273015, ENSG00000275645, ENSG00000275674, ENSG00000277602, ENSG00000277653,
ENSG00000278013, ENSG00000279140, EPHA1, ERCC1, ERI2, ETFBKMT, EXOC6B, EXOSC2, FAM117B, FAM227B, FANCE, FARP2, FAS, FAU, FBXL17, FBXL5, FBXO33, FBXO45, FBXO8, FBXW5, FCF1, FDXACB1, FKBP2, FMN1, FRMD5,
FUCA1, FUT8, FXR2, G3BP1, G3BP2, GABARAP, GARIN5A, GATAD2A, GBF1, GCLC, GCNT3, GMCL1, GNAI3, GNB2, GOSR1, GSE1, GSTCD, GSTZ1, GTF2H4, GTF2IP12, GTF2IRD1P1, GUK1, GYS1, H3P41, H4C1,
H4C2, HACD1, HAGH, HAPSTR1, HARS1, HARS2, HAUS2, HAUS8, HECTD4, HELQ, HEXA, HEXA-AS1, HEXIM1, HMBOX1, HMOX1, HNMT, HNRNPC, HNRNPD, HNRNPK, HSD17B12, HSPA9, HSPBAP1, HTRA2, HYKK, IFNGR1,
IFRD2, ILF3, ILF3-DT, IMPDH2, ING1, INIP, INTS12, INTS5, INTS9, IP6K2, IQCB1, IQCC, IQGAP3, ITFG2, ITGB1, ITGB1-DT, ITPKA, KBTBD4, KCNK1, KDM4C, KIAA0319L, KIF3A, KIN, KLC4, KLHL20,
KLHL7, KNSTRN, KPNA3, KRABD2, KRT8, LDHA, LIN7C, LINC00471, LINC00886, LINC01465, LINC01623, LINC01970, LINC02453, LINC02851, LINC02901, LOC100652758, LOC101927572, LOC105370532, LOC124902453, LOC124903956, LOC124904917, LPCAT3, LRP6, LRRC57, LRRC59,
LSM8, LTAP1, MAN2A2, MANCR, MAP4K1, MAPK7, MAST4, MBD2, MCEE, MCFD2, MCM7, MDP1, MED1, MED23, MED29, MEMO1, METTL13, METTL8, MFSD11, MIPEP, MIPEPP3, MIR194-2HG, MIR4521, MIR4734, MIR5787,
MIR6853, MIRLET7I, MIS12, MLF2, MORF4L2, MORN1, MPHOSPH10, MPND, MRM1, MRPL16, MRPL18, MRPL19, MRPL2, MRPL21, MRPL32, MRPL35, MRPL49, MRPL57, MRPS15, MRPS18C, MRPS31, MRRF, MSH5, MSH5-SAPCD1, MSL2,
MSMP, MTERF3, MTFR1L, MTHFR, MVK, MXI1, MYCBP, MYCL, MYG1, MYO10, MYO9B, NABP2, NAPA, NAPRT, NASP, NBN, NCDN, NDC1, NDUFA3, NDUFB1, NDUFS2, NDUFS3, NDUFV1, NDUFV1-DT, NEIL1,
NEURL4, NF2, NFYA, NGDN, NGRN, NIPAL1, NOLC1, NOP2, NOP56, NOPCHAP1, NPAT, NPIPB2, NRAV, NRBF2, NSD3, NUCLEOLIN, NUP42, NUTF2, NWD1, OARD1, OCEL1, OMA1, OSCAR, OSGEP, PAF1,
PAQR4, PARP2, PARP8, PCLAF, PCM1, PCNX4, PCNX4-DT, PFAS, PGAP4, PGK1, PHACTR4, PHB2, PICK1, PIWIL2, PKMYT1, PKP2, PLA2G4C, PLD3, PLEKHA6, PLEKHM3, PLK3, PLPP5, PNKP, PNRC2, POLG,
POLG-DT, POLK, POLR1B, PPAN, PPAN-P2RY11, PPME1, PPP1R11, PPP1R12B, PPP2R3B, PRELID1, PRKAR1A, PRP4K, PRPF3, PRPF38B, PSMA2, PSMA4, PSMB1, PSMB7, PSMD8, PSMD9, PSMF1, PUS1, PWWP2A, PXN-AS1, RAB24,
RABGEF1, RABIF, RACK1, RAE1, RALB, RBM18, RBM3, RBM6, RER1, REXO5, RGL1, RHBDD1, RHEBL1, RLIG1, RMI1, RN7SL346P, RN7SL774P, RNF10, RNF20, RNF216, RNU2-2, RNU6-2, ROPN1L, RPA2, RPL10,
RPL24, RPL29, RPL7L1, RPLP0, RPPH1, RPS15, RPS17, RPS26, RPS27L, RPS3A, RPS6KB1, RPS7, RRAGC-DT, RRS1, RRS1-DT, RSBN1L, RSRP1, RUFY1, RUVBL2, S100A6, SAE1, SAMD12, SAMD4B, SAR1B, SC5D,
SCAI, SCAMP1, SCAMP2, SCYL2, SDCBP2, SDHAF1, SEC24C, SEC31A, SELENOW, SEPTIN4-AS1, SERP1, SERTAD3, SFXN5, SGF29, SGTB, SH2B1, SH3BGRL2, SIKE1, SKA1, SKA3, SKP1, SLC25A23, SLC25A39, SLC25A42, SLC25A45,
SLC26A2, SLC35A3, SLC35E4, SLC35H1, SLC49A4, SLC4A1AP, SLC52A3, SMC3, SMG9, SNHG12, SNHG15, SNORA16A, SNORD95, SNX29, SOCS2, SOD2, SP3, SRRM2, SRRT, SRSF2, SS18, STAP2, STXBP3, SUPT7L, SURF6,
SYF2, SYN2, TARS2, TBL3, TBP, TCP1, TEDC1, TEN1, TEN1-CDK3, TENT4A, THAP2, THNSL1, THUMPD1, TIGD4, TIMM22, TIPARP, TLN1, TM2D3, TM9SF1, TMED4, TMEM102, TMEM126A, TMEM170A, TMEM191A, TMEM192,
TMEM259, TMEM39A, TMEM50A, TMEM70, TMEM9B, TMOD3, TOB2, TOMM5, TP53, TPD52, TPD52L2, TRAPPC1, TRAPPC6A, TRAPPC8, TRIM2, TRIM37, TRIP11, TRMO, TRMT44, TSPAN31, TSPAN8, TSPYL4, TSR1, TTC13, TTC14,
TTC14-DT, TTC17, TTC31, TTC7A, TUBD1, TUBGCP6, TUFM, UBAP2L, UBE2L6, UBLCP1, UGGT1, USE1, USO1, USP42, VAMP1, VARS2, VILL, VPS26C, VPS39, VRK2, VRK3, VTA1, VTRNA1-2, WASF2, WBP2,
WDR41, WDR53, WDR74, WDR89, WHR1, WIPF2, WRAP53, XPO1, XXYLT1, YBX1, YJU2, YTHDF2, ZBED11, ZBTB26, ZBTB48, ZCCHC2, ZCCHC9, ZFC3H1, ZNF107, ZNF3, ZNF33A, ZNF391, ZNF394, ZNF428, ZNF451,
ZNF473, ZNF484, ZNF581, ZNF600, ZNF77, ZNF830, ZSCAN20, ZSWIM4
